annular ligament
Danio rerio, Alliance of Genome Resources curated wild-type expression

Ligament that is in the eye and is located at the angle between the cornea and the iris.

Identifier: ZFA:0001676
Parent terms: is a anatomical entity; is a ligament; part of anterior segment eye
Aspect: zebrafish anatomy

Genes expressed here (21):
- cdh5 (cadherin 5): (Larval:Day 5, RNA in situ) PMID:37024546
- cndp1 (carnosine dipeptidase 1): (Larval:Day 5, RNA in situ) PMID:37024546
- cxcr4b (C-X-C motif chemokine receptor 4b): (Larval:Day 5, RNA in situ) PMID:37024546
- fabp4a (fatty acid binding protein 4a): (Larval:Day 5, RNA in situ) PMID:37024546
- fmoda (fibromodulin a): (Larval:Day 5, RNA in situ) PMID:37024546
- frzb (frizzled related protein): (Larval:Day 5, RNA in situ) PMID:37024546
- hgd (homogentisate 1,2-dioxygenase): (Larval:Day 5, RNA in situ) PMID:37024546
- hmgb2b (high mobility group box 2b): (Larval:Day 5, RNA in situ) PMID:37024546
- hmgn2 (high mobility group nucleosomal binding domain 2): (Larval:Day 5, RNA in situ) PMID:37024546
- lxn (latexin): (Larval:Day 5, RNA in situ) PMID:37024546
- mcm7 (minichromosome maintenance complex component 7): (Larval:Day 5, RNA in situ) PMID:37024546
- myoc (myocilin): (Larval:Day 5, RNA in situ) PMID:37024546
- nusap1 (nucleolar and spindle associated protein 1): (Larval:Day 5, RNA in situ) PMID:37024546
- phgdh (phosphoglycerate dehydrogenase): (Larval:Day 5, RNA in situ) PMID:37024546
- rpe65a (retinoid isomerohydrolase RPE65 a): (Adult, RNA in situ) PMID:25692557
- rrm2 (ribonucleotide reductase M2 polypeptide): (Larval:Day 5, RNA in situ) PMID:37024546
- scinla (scinderin like a): (Larval:Day 5, RNA in situ) PMID:37024546
- si:ch211-251b21.1 (si:ch211-251b21.1): (Larval:Day 5, RNA in situ) PMID:37024546
- stmn1a (stathmin 1a): (Larval:Day 5, RNA in situ) PMID:37024546
- tmtops2a (teleost multiple tissue opsin 2a): (Larval:Day 6, RNA in situ) PMID:23776409
- vim (vimentin): (Larval:Day 5, RNA in situ) PMID:37024546
